bone marrow stromal cell
Homo sapiens, Harmonizome dataset TISSUES Curated Tissue Protein Expression Evidence Scores

Set type: tissue
Association: protein-tissue associations by integrating evidence from manual literature curation
Measurement: association by literature curation

Genes (9):
ADSS1, CAMK2N1, CHD9, CST9, HMGN5, IL15RA, KIF18A, TXNRD1, ZFYVE1
